Organism: Mus musculus
Source: TFLink, small- and large-scale evidence (part 3 of 3)

Targets, continued:
Ca13, Srp68, Asf1a, Slc25a33, Slc27a1, Wdr25, Upf3a, E2f8, Ncbp1, Rsbn1, Cdk12, Qpctl, Mamdc2, Eno2, Cmtr1, Lrig1, S1pr5, Tnfaip1, Wdsub1, Hgsnat, Tsen34, Cyp4a32, Rad54l2, Olr1, Poc5,
Acvr1b, Nol7, Mphosph8, Cdk14, Zfp105, Pcna, Arhgdib, Eme1, Pgam1, Rnf113a2, Rhoj, Kpna7, Tmem167b, Poli, Fem1c, Artn, Llgl1, Dmac2, Lpp, Usp3, Chchd5, 4930595D18Rik, Cep72, Tmem161a, Gm27021,
Krtcap2, Tpr, Mrps9, Polr3d, Stard5, Shroom2, Ppme1, Tsc22d2, Inpp5a, Spc24, Trim30d, Mtrex, Pigp, Usp22, Prcp, Mcm7, Pus3, Gm14410, Smcr8, Nup37, Kxd1, Ccdc71, Phactr4, Psmd2, Mfsd12,
Crebzf, Tmem11, Lars2, Speer4d, Lrrc8b, Tlcd1, Nup42, Gnl3, Hoxa1, Cxcl5, Sirt2, Rasl11a, Ndufs3, Pole, Prpf6, Atp10d, Ccdc138, Nsmf, Tdg, Pnpla8, Lair1, Pdcd5, Gm826, Abhd3, Mtmr2,
Med18, Extl3, Ift57, Ssr1, H2bc14, Psma5, Rmi1, Nxnl2, Gapvd1, Asgr1, S100a2, Eci1, Nipal2, Prkcz, Bmp8b, Sec22b, Snta1, Ppfibp2, Tmem44, Alg8, Mcat, 4930455H04Rik, Kras, Saxo6, Cgas,
Kptn, Tnrc6a, Etl4, Impdh2, Enthd1, Cdh1, Cops4, Gabarapl2, Bcl2l13, Nudt4, Josd2, Fndc3b, Eif4e, Klhl28, Zfp24, Hibch, Zfp365, Rbfa, Piezo2, A530016L24Rik, Ppm1h, Pacrgl, Eif2ak1, Timm10b, Sri,
Gbp4, Lima1, Rpl31, Erc1, Golgb1, Midn, Thsd7a, Med12l, Nckap5, Wdr90, Fbxo4, Ppp2r1a, Cbx6, Wdr38, Mrpl34, Med17, Tbc1d19, Mapre2, Rps6kb1, Amt, Slc16a14, Cep20, Hspb6, Lasp1, Taf1a,
Cpsf7, Dspp, Fbxo48, Ing3, Lypd6b, Nmi, Elf1, Susd4, Cpeb2, Lmf1, Gtf3c2, Zfp26, Mtmr10, Tnc, Tsacc, Zscan25, Zfp362, Nrip1, Ppm1g, Dab2ip, Rab39a, Fam193b, Cyp2j6, Sesn3, Rbm24,
Dgka, Maf1, Dbndd2, Qars1, Trip6, Nup153, Atp5mc1, Stim1, Ighmbp2, Ppp1r3d, Rpsa, Rpl39, Uqcrc1, Aco1, Cul5, Ipo4, Ficd, Ccdc40, Dpp3, Mtmr6, Fam227a, Hsd17b13, Gm19684, Mettl8, Kcnab1,
Sat1, Haus5, Gon7, Klk1b11, Cask, Tsg101, Mettl4, Rpe, Prkx, Mx2, Mff, Pilra, G3bp1, Fam78a, Fxr2, Cirbp, Smtn, Mzt1, Accsl, Cyhr1, Zfyve21, Ncoa7, Elp3, Tars2, Nek8,
Zmynd11, Fut4, Rad1, Edem3, Rint1, Tfec, Rpl19, Id2, Tm7sf3, Kmt5c, H6pd, Elane, Nadk2, Ide, G6pc1, Zbtb9, Igtp, Ggcx, Hnrnpa0, Ncf4, Slc4a11, Trim30b, Slc39a7, Ces2e, Kdm4b,
Pcmt1, Champ1, Hipk1, Tnip2, Tmem131, Zfp184, Zfp768, Notum, Pcbp2, Snapin, Il6ra, Fmnl3, Rpn2, Anxa4, Pde3b, Tuba1b, Cggbp1, Lca5, Epas1, Zeb1, Rab5c, Cdkl3, H2ac21, Mtcl1, Lamp2,
Bicc1, Casd1, Pex5, Stkld1, Gcc2, Ifi30, Chpt1, Acyp1, Slc6a8, Slc44a1, Otub2, Abcc2, Hyal1, Plg, Sec63, Smagp, Rbx1, Plcg1, Rnf183, Irx6, Stk4, Ltv1, Srpk2, Tatdn3, Prkag1,
Nabp1, Rapgef1, Zng1, Cybc1, Pdxk, Blcap, Cdk10, Slc25a19, Hspa9, Ca2, Thap12, Mcts2, Smad9, Marchf6, Inhca, C1galt1c1, Lrrfip2, Ccdc86, Tubg1, Nat10, Cep104, Trim12c, Samd13, Rpl23, Pias1,
Oasl2, Clec4a3, Pmaip1, Psap, Cp, Sgsh, Pcdh1, Ss18l2, Nek1, Sdsl, Dnajc18, Frmd4a, Ccdc127, Rufy3, Dbnl, Osbpl9, Spop, Cklf, Tomm40, Enc1, Nup35, Rnf8, Praf2, Tnrc18, Gm11175,
Mtif2, Cblc, Tsku, Pkdrej, Sec22a, Myo5c, Pxdc1, Cflar, Scaf11, Gm29094, Creb3l2, Zfp457, Slc26a11, Cfap184, Elf2, Thoc3, Vamp8, Zhx2, Cntd1, Nipbl, Gemin2, Prmt9, Arrdc4, Rpf1, Xntrpc,
Ptpa, Zkscan5, Echdc2, Zfp69, Mrpl3, Myo6, Fam168b, Opn3, Ppp1r13b, Ptges3, Mid1, Gabarapl1, Impdh1, Derl1, Apcs, Ttc21a, Gpatch2l, Lpin2, Catsperd, Psme2, Gm26920, Or5a3, Cnpy3, Psme3ip1, Tmbim4,
Tanc2, Aph1a, Parn, Gapdh, Rhbdd1, Herc2, Mmp8, Gpatch3, Bbx, Mrps26, Srcap, Arl2bp, Tmed2, Nlrp1b, Ncbp2, Fitm2, Trim30a, Prr14l, Rrp15, Ctbs, Gtf3a, Atp5mk, Slx9, Adat1, Atf5,
Rpl37, Cebpb, Ahcyl2, Selenof, Yipf4, Lefty2, G0s2, Cttn, Jazf1, Amdhd2, Nup210, Ets2, Gm21992, Xkr6, Cdca5, Sema4f, Rbpms, Kcnq2, Prpf39, Zfp467, Blmh, Zic5, Trpm4, Ifnar1, Zfp521,
Mlf1, Tox2, Arhgef40, Nf1, Ssrp1, Ccdc28a, Mix23, Xpo7, Lcmt1, Ttc39b, Atp7a, Ttll5, Phc2, Adck2, Kctd3, Cct7, Sco1, Nbeal2, Gsto1, Camta1, A530084C06Rik, Wdfy1, Isg20l2, Kat8, Polr1f,
Sh3bp5, Zfp719, Mtcp1, Cdc42ep3, Fgl2, Yod1, Eif2ak2, H2ac6, Tpst1, Ccdc171, Surf6, Itpk1, Lrrc25, Celf2, Ntf3, Ppp2r5e, Trpm2, Akr1b10, Gtpbp1, Hdlbp, Zfp575, AU040320, 2310057M21Rik, Bckdk, Asb13,
Procr, Golga7, Usp27x, Bap1, Suox, Mtarc1, Gm21981, Tigd2, Washc2, Samd1, Fabp2, Hint2, Dek, Proser1, Rab21, 3110001I22Rik, Ccdc57, Sass6, Il1b, Pwp2, 4931422A03Rik, Acox3, Slmap, Rnf7l, Ptafr,
Cables1, Vps13d, Cwc27, Slc72a1, Ptpdc1, Kcnc1, Shisa5, Rgp1, Drc10, Ccdc150, Trim23, Coq3, Lcorl, Scx, Prr14, Nqo1, Uqcc1, Deaf1, Smim3, Dars2, Ticam1, Map2k6, Gm20661, 4930408O17Rik, Nr4a2,
Ddx55, Rxylt1, Chkb, Ylpm1, Msra, Asb6, Rbm27, Trim56, Sod2, Lig3, Mreg, Tab1, Resf1, Ppil2, Slc37a3, 1810010H24Rik, Slc33a1, Zfp653, Hprt1, Psmd1, Ms4a7, Cenpc1, Gpc4, Gata3, Lypla2,
Cd109, Ubl5, Idh3a, Serpina1d, Rnf126, D630045J12Rik, Tnik, Ap2s1, Rab11fip4, Nup88, Cpsf6, Gpr141, Txndc5, Ankrd13d, Rai14, Ces1c, Vps33a, Tbc1d2b, Ears2, Lig4, Ppp4r3b, Clcn1, Nudt14, Clec4g, Itih4,
Pithd1, Tspo, Tmco1, Tmem185b, Taf7, Keg1, Rab8b, Gm17455, Zfat, Gstm1, Epb41, Zfp65, Adcyap1, Ppp3cb, Mastl, Ttc39d, Fastkd1, Coq9, Ndufa10, Whrn, Cops3, Hspb7, Mindy2, Gm21974, Aga,
Pcdh19, Map3k20, Yy2, Zc2hc1a, Scaf8, Mpzl3, Brat1, Nradd, Sox12, Tmem115, Lias, Xrn2, Clcc1, Baz1a, Mrpl47, Egln2, Rcor3, Maob, Psmb6, Edf1, Tbxas1, Rpl4, Tcf3, Diras2, Ntn3,
Zfp629, Prkaca, Sppl3, Hacd4, Map4, Map2k3, Sos1, Bahcc1, Diaph1, Ppp2r1b, Rhoc, Usp28, Acad9, Prkdc, Ssr2, Dusp13, Jade2, Bbs12, Rab33b, Strip2, Ercc3, Neu1, Fubp3, Map1lc3b, Rpl11,
Lmbr1l, Rapgef2, Tia1, Oat, Onecut3, Fkbp15, Anapc10, Rabggta, Srpra, Mn1, Eef1b2, Sox21, Fgfrl1, Smpd4, Oscar, Grina, Crim1, Bcat2, Kcnip1, Cytip, Tspan2, Tpd52l2, Adgrl2, Taf10, Nckipsd,
Arid1a, Hsd17b4, Ctla2b, Mapk1, Proc, Lhfpl5, Taf3, Cd207, Orc1, Nktr, Cad, Gpd1l, Chordc1, 1700064H15Rik, Lrrc46, Ubox5, Med22, Rnf227, Nxpe3, Drosha, Arhgap44, Rnf114, Mppe1, Pgap6, Map2k1,
Fau, Tmem50a, H4c1, Slc25a30, Foxf1, Clp1, Srr, Ap1s2, Rrp12, Serpinb6a, Yipf2, Tmem256, Xylt2, Foxn2, Iqgap1, Entpd6, Krcc1, Rpl28, Aimp2, Gatd3a, Park7, Ptpn12, Hfe, Tcf7, Cox7a1,
Nat8f4, Socs3, Use1, Pmepa1, Atp13a2, Myadm, Mtnd1, Gyg1, Abitram, Gm973, Ltbp1, Sptssa, Smyd1, Bbs10, Gpaa1, Hey2, Proser3, F13a1, Lrig2, Ccnl1, Arl16, Zfp68, Fat1, P3h4, AB124611,
Slc26a2, Slamf9, Hrk, Smc3, Calm1, Cep83, Neu3, Akr1c14, Psmd13, Shc2, Dipk1a, Padi2, Cul2, Rbsn, Trpm7, Aph1b, Dgat2, Il17rb, Chrac1, Mus81, Ifrd1, Frmd8, Adgre5, Plekhh3, Acbd5,
Antkmt, Lipt1, Lrpap1, Pmvk, Kdm1b, Cldn12, Tfb2m, Mrpl20, Tfpi, Cobl, Pou2f1, Qdpr, Nfkbib, Drc8, Tmem17, Klhl35, Rnase4, Mrc1, Ndel1, Cdh24, Ttbk2, Mtmr3, Glb1, Ep300, Lrpprc,
Cstf2, Ankmy1, Mcph1, E130116L18Rik, Cenpt, Asb16, Gas6, Rufy2, Rbmx2, Tsc1, Apol9b, Zfp646, Nrgn, Prkag2, Slc25a38, Epg5, Zranb1, Naxd, Ube2s, Aasdhppt, Nr4a3, Tet1, Rgs7, H1f2, Zfp788,
Lrrc51, Surf4, Ptma, Pop1, Ist1, Trim47, Furin, Satb2, Grb14, Nyap1, Gm10645, Mtnd2, Cltc, Serp1, Atp1a1, Mrto4, Rmdn2, Gprasp1, Serpinf1, Gna11, Dad1, Fbxo44, Rab3il1, Nostrin, Mttp,
Spata2, Tada1, Batf, Hnf1b, Rsbn1l, Ppp2r5c, Atp5mc2, Clk1, Atp4a, Eif4a3, Wdr45, Eef2kmt, Ca14, Usp32, Gltpd2, Efnb1, Pfkfb1, Cluh, Adnp, Msi2, Tyw2, Mettl5, Pop4, A330017A19Rik, Snx5,
Fbxo24, Galnt4, Pard6a, Rbms1, Syvn1, Alkbh5, Cyc1, Slc1a5, Uevld, Zc3h4, Mxi1, Acsl1, Clec4n, Tmem41a, Pkn3, Rragb, Dnttip1, B2m, Rhbdd3, Ipo13, Rbm17, Tubb2a, Dusp10, Paqr8, Slc25a44,
Phkb, Hsp90aa1, Bmf, Dhx16, Zfp207, Vopp1, Smim11, Fxyd5, Relch, Slc15a4, Mon1b, Mapda, Rnd3, Rnf186, Ets1, Plekha8, Tigd5, Nsun5, Rbm26, Ctnnbip1, Kbtbd6, D930048N14Rik, Hoxd1, Dnaaf5, Filip1l,
Nemp1, Ints5, Arhgef6, Nr2f6, Lilrb4a, Slc35g1, Dlg1, Ptpn11, Map4k4, Pgap3, Nop53, 2610021A01Rik, Rsl24d1, Dapk3, Bclaf1, Acat2, Lamtor5, Lsm2, Immt, Camk2n2, Eno1, Ccdc12, Scml4, Nudt6, Zw10,
Npepps, Snrpa1, Kif9, Phospho1, Polq, Smarcad1, Ssna1, Wdr11, Treml6, Tmigd1, Rnf141, Cspg5, Cnrip1, Yipf3, 2010109A12Rik, Mknk1, Sypl1, Tnfsf18, Gm43738, Gdpd3, Abhd12, Trip4, Mospd1, Nuak2, Gsk3a,
Spryd7, Slc25a42, Ncor2, Kifc2, Tmem222, Fscn1, Glyat, Ddx27, 9430015G10Rik, Utp14a, Tcim, Cdh2, Ttll11, Dglucy, Sgo1, Ndufaf4, Txlng, Otud1, Zfp319, Gatb, Gca, Gne, H2bc9, Gm10447, Hoxa10,
Septin9, Mroh2a, Map10, Zfp691, Zfp61, Cenpw, Klf13, Sla, Nfrkb, Mief1, Garin2, Gprc5c, Nup205, Gfm2, Dnm1l, Emc1, Crocc, Stat5b, Rictor, Arfgef2, Rnf113a1, Uroc1, Ovca2, Hal, Tomm34,
Washc5, Preb, Ccdc77, Ybey, Tspan17, Zfp628, Mex3a, Timm29, Acod1, Zfp644, Bank1, Cavin2, Atad3a, Fancf, Glmn, Ankfy1, Gpr146, Cd300a, Zfp503, Cops7a, Cln3, Rab44, Lzts2, Dut, Qtrt1,
Prkcq, Med24, Stk25, Fam219b, Col25a1, Prag1, Tdrd3, Skp2, Xaf1, Cd300c2, C1galt1, Spindoc, Epn2, Hectd1, Ddx10, Slc2a9, Stx7, Tymp, Eif2s1, Dnajc7, Pla2g5, Phpt1, Zbtb1, Gmeb2, Eps15,
Psmb1, Vipas39, Dmwd, Rpp30, Med16, Slc24a3, Spsb1, Trim37, Tmed1, Urgcp, Mier1, Prr3, Vgf, Kif26b, Nipsnap3a, Cdk20, Lat2, Smoc1, Wdr48, Csmd3, Pam, Pecam1, Frs2, Mycn, Cep128,
Fam110b, Pinlyp, Trmt112, Adamts14, Paip2, Pcdh7, Il23a, Zfyve19, Rab4b, Atp5pd, Apon, Chmp2a, Lilra6, Cldn34c1, Pah, Hibadh, Snapc5, Fam241b, Bambi, Acd, Zfp874a, Tbc1d5, Rcc1l, Cenpk, Ces1d,
Icmt, Hcfc1r1, Helq, Aurka, S100pbp, Hcn4, Pabpc1, Mtx3, Xpo4, Bnip3l, Gm9903, Kif7, Bod1l, Hax1, Rbm5, Zfhx2, F2r, Ccdc146, Tor1aip2, Lmo7, Nop58, Spata7, Lemd3, Nt5c3, 6030452D12Rik,
Pigh, Grin3b, Fbxl12, Spats1, Dcp1b, Plscr1, Cfap119, Neurl2, Relt, Sec61a1, Fgd6, Cldn4, Dusp3, Tenm3, Cul9, Mthfd2l, Zfp46, St3gal5, Ssh1, Cdc42se2, Fbxo33, Fbxo42, C2cd2, Ptges, Chuk,
Izumo1, Prlhr, Ywhah, Txn2, Angptl2, Far1, Prex2, Pdgfd, Zfp456, Zfp839, Pxk, Canx, Tlnrd1, Limk1, Ctsb, Inf2, Kif5b, Pigz, Bacc1, Hook2, Atg10, Pex1, Cd300ld3, Nkrf, Potefam3a,
Ttc28, Eif1a, Tmem229b, Kbtbd12, Ftsj3, Rps27, Xiap, Trdn, Adgre4, Utp3, Bcap29, Pdcl3, Kdm5c, Amacr, Etnk1, Dhdh, Ccdc92, Crls1, C2cd3, Ift172, Cnnm3, Tent5d, Ocrl, Myo5a, Arl11,
Armc6, Nhsl1, Rwdd3, Zscan2, Rnf11, Mga, B9d2, Fam50a, Glipr1, Rala, Plau, Cyb561d1, Ephb6, Phf21b, Brwd3, Agtpbp1, Dapp1, Pitpnc1, Oasl1, Zfp335, Trex1, Slc4a1, Tmem156, Ptcd2, Zfp11,
Slc44a3, Knop1, Ascc2, Nrros, Mturn, Stard7, Tinf2, Itpkb, Il1rn, Mblac2, Npw, Tmem33, Ubxn1, Pex16, Ssb, Dip2b, Dnajb4, Cass4, Mlkl, Golph3, Ngef, Hrh1, Cip2a, Kcnj6, Etv1,
Ltbr, Acox2, Ahi1, Cdc42, Cox5b-ps, Acp7, Gsdme, Ilrun, Krr1, Tomm6, Atpsckmt, Lbh, Capn1, Wipi2, Plin2, Phf23, Ccdc126, Pcgf5, Bpnt2, Lama1, Ywhaq, Foxa1, Ndufb7, Tsfm, Slirp,
Atp6v0d2, Rars1, Dhx9, Stim2, Atf6, Rpl15, Mrrf, Cr2, Anp32b, Pml, Prrg2, Dipk2a, Uqcc6, Snx24, Spi1, Erlin2, Rtp4, BC025920, Prss46, Prpf31, Dach2, Tnfsf14, Arhgef12, Samm50, Dynlt4,
Wwc1, Mafg, Aldh1a2, Ddx19a, Slc16a9, Pik3ip1, Angel1, Chtf8, Stat5a, Rab43, Tpi1, Ercc6, Clec9a, Dynlt3, Sox6, Itgb1bp1, Dctn3, Tagln2, Dhx40, Fnta, Fbxo9, Klre1, Pofut4, Hsd17b8, Slc37a1,
Zfp384, Rela, Tex30, Stag2, Irgm2, Slc39a9, Eif4enif1, Faap100, Cyp51, Kif20a, Sbno1, A930002H24Rik, Adgrg6, Zmat5, Klf9, Sde2, Pms1, Dgcr8, Ftsj1, Gm9, Gfpt1, Prdm2, Pigv, Trmt10a, Synpo,
Nfkb2, Rgl1, Irs1, Cryz, Yeats4, Tysnd1, Kcnma1, Sack1h, Frat2, Actr10, Ndufa12, Snx6, E2f3, Nars2, Hexa, Dusp7, Mms19, Rgl2, Xpa, Eif3f, Trp53rka, Rxra, Nsun2, Htr2b, Tbc1d16,
Haus8, Ddx31, Tnfaip3, Mrps6, Fhl3, Tmed7, Isca1, Crebl2, Hars2, Cyth3, Tex16, Gimd1, Retreg3, Pgbd5, Ppp1cc, Wdr77, Crip2, Svil, Tmem184b, Nphp4, Focad, Nmt2, Napg, Slc39a4, Isg15,
Rpgrip1, Amd1, Lzic, Pip4p2, Nsd2, Mettl21a, Supv3l1, Ankrd16, Unkl, Gmps, Mark2, Kiaa0895, Borcs5, Cdca8, Cd47, Gm10384, Pcsk6, Rif1, Zfp423, Nucleolin, F10, Mycl, Traf5, Shfl, Foxj1,
Lsm3, Slc61a1, Frg2f1, Lrrc10b, Wdr76, Ccn2, Prrc1, Brk1, Slc12a6, Zfp976, Gdpd5, Slc4a2, Prpf19, Nmd3, Tbc1d23, Slc35b4, Sema6b, Atxn1, Coq8b, Nanos1, Cyp2d12, Abca17, Tmem39b, Cdnf, Iqch,
Ctsk, Agfg2, Tm9sf2, Gna13, Tbc1d9, Zfpm1, Max, Cnppd1, Sdhaf2, Hmgxb4, Snai2, Plin5, Uba6, Cenpa, Lrriq3, Nr2f2, Nlrp1a, Psmb3, Tsr3, Ezh2, Man2a1, Cdh4, Zfp598, Ipo7, Pgghg,
Uqcrfs1, Ssu2, Atp13a1, Trap1, Btd, Tdp1, Slc13a3, Mbnl1, Gm28036, Dcaf17, Miga2, Fanca, Iqck, Avl9, Map3k4, Cd68, Ube2d3, Cdr2l, Ophn1, Fam20a, Catsper3, Fastkd3, Sult2b1, Lrp8, Cd52,
Fah, Gm10941, Htr1a, Laptm4b, Rsph3b, Sdr42e1, Rnf2, Cd320, Nhlrc2, Rprd1a, Golt1b, Zfp248, Sik3, Gla, Dnaja3, Eaf2, Acaa1a, Tmem80, Rmc1, Sema4d, Agk, Nrep, Cbx7, Lfng, Ubl3,
Itga5, Gm10277, Chd9, Tgif2, Cul4b, Dhx35, Tbk1, Gak, Rfc1, Synj2, Eri2, Grhl3, Etfdh, Slc2a13, Rae1, Vps28, Gmds, Vps4b, Sptlc2, Niban1, Cep68, Zdhhc3, Hcar2, Tbc1d20, Fars2,
Polh, Cd2bp2, Clasp1, Bmper, Maea, Ralgps2, Prxl2a, Srgap1, Gm19345, Chaf1b, Dnali1, Calcoco1, Kctd13, Psmc3ip, Trib1, Pik3ca, Ift88, Xdh, Ccdc162, Zfp493, Rfk, Angpt1, Clcn2, Dcdc2a, Ints12,
Ms4a5, Mecp2, Mapk6, Plekhf2, Slc35f1, Fggy, Acvr1, Rrm2b, Galk1, AU018091, Snx14, Rnf166, Maskbp3, Peg10, Ube2v1, Fbxo47, Pick1, Erp44, Pcbd2, Crtap, Ddah2, Plaa, Gstp1, Dnaaf10, Pcf11,
Map1a, Cd86, Eif6, Abi2, Rgs14, Os9, Emc4, Ktn1, Rbm8a, Sdccag8, Wdpcp, Ncbp2as2, Emc7, C9, Aldh16a1, Atp1b1, Get1, Phf3, Dmrt2, Cdca4, Efcc1, Uba5, Ttr, Fam169b, Serpinb9,
Fbxl4, Dnhd1, Aass, Hoxc9, Cacna1h, Prps1l3, Efr3a, Naa30, Tmem135, Tha1, Lrfn2, Mocs2, Selplg, Gipc2, Zfp422, Cdc42bpb, Ebf3, Zfp637, Vav2, Smarcd1, Mogat1, Acvr1c, Wdr1, Slc9a7, Arl14ep,
Mrfap1, Ubxn2a, Col15a1, Marf1, Stimate, Zfp597, Coa5, Mbip, Btrc, Fosl2, Fam220a, Men1, Mpg, Gle1, Chek2, Dnm3, Matr3, Rps6kc1, Tgs1, Gm11146, Mpzl2, Zc3h3, Dbt, Tulp3, Rdh16,
Zbtb11, Ube4b, Kyat1, Nol4l, Auts2, Mrs2, Srfbp1, Hmgcr, Slc9a5, Bend3, Psmc3, Cc2d1a, Rnf10, Rbm12, Etf1, Irak1, Brf2, Pask, Sp1, Glul, Spmip6, Hsp90ab1, Cdc123, Samd3, Tlr2,
Pam16, Cenatac, 6330409D20Rik, Mcur1, Cdkn3, Smc4, Fam90a1b, Rab2a, Kctd2, Card9, Hepacam2, Luc7l, Dtwd1, Slc66a3, Itsn2, Pierce2, Psma1, Pak6, Cmah, Cox7a2, Zbtb24, Anapc13, Cep19, Or51r1, Gas2l3,
Otulin, Mrtfb, Rnf4, Adcy8, Bmp1, Nlgn2, Gde1, F2rl2, Mcub, Nedd9, Folr1, Trp53bp2, Hes1, Rab8a, Map9, Brms1, Dbn1, Gm20517, Ggta1, Cyfip1, Armh3, Caskin2, Mob2, Sppl2b, Utp11,
Trappc12, Adamtsl4, Adamts3, Spats2, Tcte2, Zfas1, Tnfrsf12a, Albfm1, Zfp617, Mettl18, Gm14744, Psd3, Morn5, Gtf2a1, Rspry1, Ube2d2a, Gng2, Fbxo38, Cuta, Foxm1, Ralgapa1, Mid1ip1, Atp1a3, Gm9958, Trappc1,
Ccm2, Mvd, Rcc1, Lyplal1, Gm9776, Atg16l2, Mamld1, Spef1, Plekhg4, Serpina12, Med21, Plgrkt, Fam53b, Spast, Ccdc186, Zfp729b, Spopl, Wasl, Cyth4, Gnmt, Lrp11, Commd10, Pfkfb4, Vps9d1, Simc1,
Aplp2, Elmo2, Mbd5, Marveld1, Nedd4l, Txnl4a, Zfp235, Arl6ip5, Aggf1, 4930535I16Rik, Cyb5a, Aurkb, Tex35, Gsx1, Serinc5, Zmym5, Nae1, Kcnv2, Slc16a6, Coro1c, Txndc9, Zfyve27, Itgb5, Smad5, Atg101,
Csnk1a1, Dpyd, Polr1d, Hacd2, Stk3, Trim7, Gcsh, Arpc2, Zfp1006, Cox20, Net1, Sympk, Wdfy4, Fam111a, Mxra8, Syt16, Hnrnpk, Ilf2, Hspa14, Tmem14a, Enkur, Hnrnph2, Rims2, Saal1, Mynn,
Ifi211, H2az1, Doc2a, Rbpj, Homer1, Il27, Ccdc88c, Erp29, Slco1b2, Mgst2, Ostm1, Ppp1r11, Trim25, Ldlr, Fam219a, Tgfb1, Lamc3, Guf1, Ezr, Eral1, Btg2, Clec7a, Zfp318, Cep76, Pvalb,
Tmsb4x, Trmt5, Vamp2, Podxl, Was, Uaca, Erbin, Zfp91, Rnf170, Mbnl2, Mrps18c, Cog8, Sec14l4, Snx20, Atp6v0b, Zfp354c, Chst8, Kctd17, Atxn2, Uxs1, Rgsl1, Papln, Sema4a, Hyou1, Larp7,
Rab14, Tnpo2, Ate1, Acadvl, Adam23, Depdc7, Dok5, Eif1ax, Ubr1, Trim11, Mecr, Xpc, Grsf1, Slc6a4, Nup188, Armcx5, Plk4, Rpgrip1l, Fmo4, Fdx2, Def6, Akr1b1, Spsb2, Ctu2, Marcks,
Lonp2, Ldha, Pou2f2, Pja1, Ndufs7, Smad7, Zbtb37, Cacul1, Pi4k2a, Pqbp1, Raet1e, Ccdc73, Rhd, Mmachc, Invs, Zfp652, Phldb1, Aar2, Acin1, Immp2l, Smndc1, Tspan31, Ubtd1, Exoc2, Malt1,
Phgdh, Arf6, Mtx1, Tmx2, Klhl2, Plag1, Dars1, Mpc2, Polr3c, Eps8, Macir, Prepl, Fer, Orm2, Sec14l2, Gtf2h3, Siglec1, Grk3, Pdzd11, Ap1s1, Disp2, Slc6a19, Strn, 4933430I17Rik, Rev1,
Cd300lg, Arhgdig, Xrcc6, Mctp2, Pex26, Trmo, Helz, Polr3k, Ly6a, Ap4e1, Actr6, Slc38a10, Frat1, Cdc20b, Umad1, Dhrs3, Kmt2d, Ltn1, Rsu1, Hspbap1, Irf1, Ttc14, Nol8, Piezo1, Scnm1,
Lrrfip1, Ndufb3, Kntc1, Sema3e, Ptk2b, Cd74, Map3k10, Lrif1, Clcn4, Thop1, Hdgfl2, Sf3b4, Tut7, AI987944, Cd302, Zfp41, Lrfn4, Tcf24, Slc35f6, Smyd2, Echs1, Spic, Ppil3, Commd8, Scarb2,
Dgkg, Ankrd44, Traf4, Gm20431, Lancl2, Mia3, Tstd3, Tll2, Rgcc, Plrg1, Kctd5, Fgf9, Ankrd13c, Katnbl1, Glce, Ddr2, Trbv3, Tgif1, Poc1a, Xpot, Adamts1, Ccnk, Sec61a2, Mr1, 6820408C15Rik,
Timm13, Tbc1d13, Smim33, Znrf3, Pus7l, Cyb5d2, Ccl9, Igf1r, Gm9978, Gm20449, Klf11, Ermp1, Tceanc2, Nos1ap, Cldn5, Sltm, Mphosph10, Esrra, Naaladl2, Zfp446, Zyx, Kmt5a, Man2b2, Trmt2b, Mkrn2,
Natd1, Psd4, Tiam1, Serpina9, Sox7, Creld1, Cyb5r1, Elovl7, Tle4, Atxn3, Prkn, Ncapd2, Ccl27a, Atp5f1c, Guca1a, Anxa11, Dnajb14, Kcmf1, Dohh, Pfdn2, Nudt7, Actn3, Mtmr12, Rrbp1, Slc25a3,
Abcd1, Larp1b, Crybg1, Ugt3a1, Hapln1, Pepd, Kcnh5, Fhdc1, Anxa2, Timm17b, Tmem151a, Setx, Phykpl, Pld3, Pdcd2, Maml1, Myl12b, Mmp13, Camk1d, Rfxap, Dnase1l1, Cbx1, Fndc10, Afg3l1, Aox1,
Rit1, Ier2, Pitpnm2, Ubqln2, Trio, Sugp2, Slc35a2, Serinc3, Dld, C1d, Pced1b, Ipmk, Impact, Nfs1, Htr6, Emc3, Ccni, Abcf2, Prmt7, Avpi1, Fam98b, Pcdhgc3, Glra1, Tspan4, Hoxb6,
Prpf3, Or55b4, Pex13, Znrf2, Erg28, Mettl22, Sf3b6, Gcnt4, Celf1, Cd72, Insr, Sik2, Mia2, Rhpn2, Pbx2, Fbxl3, Ahctf1, Triqk, Prdm1, Prex1, Kcnk2, Zeb2, Ccdc50, Ric1, Cct4,
Nrm, Dcakd, Kctd12, Rmdn1, Chrnb1, Adora1, Nacc1, Smim20, Sh3gl1, Nmrk1, Mvk, C5ar2, Dock4, Npepl1, Chpf2, Ccnj, Rell1, Bora, Cnot4, Gm28044, Memo1, Srebf1, Acaca, Slf2, Pwwp3a,
Ush1c, Spef1l, Gsn, Rest, Tpd52l1, Ubp1, Hjv, Nsa2, Arhgap30, Flvcr1, Tdo2, Mmp11, Mtfr1l, Cep70, Sys1, Dlx4, Sfxn1, Sp3, Mul1, Tmem223, Rnf32, Cd59b, Narf, Srgap3, Ddx20,
Zc3h6, Ddx50, Duoxa1, Wdr5, Irf6, Cspp1, Gnpat, Atp6v0d1, Pxmp4, Intu, Inpp5k, Lmbr1, Rnf152, Spa17, Cep44, Zkscan14, Cab39l, Kifc1, Zfp799, Rlf, R3hdm2, D130043K22Rik, Pgpep1l, Trim17, Ubxn6,
Zmat1, Hs6st1, Mrps27, Ccnyl1, Atox1, Vps29, Atp7b, Esrp2, Clcn5, Paxip1, Man1a2, Tesk1, Rere, Chac1, Rab11fip5, Slc35b2, Ywhab, Eeig2, Ufsp2, Siral2, Eva1b, B9d1, Naa16, Ripk2, Tlcd4,
Atp5f1a, Cdca2, Carhsp1, Ranbp3, Zfp27, Coro1b, Cracr2a, Rab2b, Arhgap25, Yju2, Hmgb1, Hspb1, Sec24c, Rnf115, Nudcd1, Upb1, Sptbn1, Lamc1, Heg1, Sox8, Eif2b5, Lmbrd2, Gm28051, Ilkap, Spata33,
Ints11, Bscl2, Fignl1, Bglap3, Cwf19l2, Armc1, Nkx6-1, Ago2, Pnpt1, Rpl6, Cep85, Lpin3, Slc35h1, Ncaph2, Uqcrh, Slx4ip, H2ac4, Strip1, Pdhb, Il7, Ppcdc, Uqcc3, Pum1, Sdhc, Drc3,
Trmt10c, Sh3rf1, Hexim2, Ap3b1, Trappc14, Kif22, Ercc6l2, Id1, Klhl21, Lpcat2, Rfx5, Afap1l2, Paxx, Sirt3, Calhm5, Hao2, Rb1cc1, Ptrhd1, Setdb2, Snx32, Oxr1, Fxn, Tfe3, Fbxl6, Kif16b,
Golga4, S1pr2, Mrps18a, Bmp2k, Tchp, Clint1, Arpc5l, Sil1, Ints9, Tbccd1, Shcbp1, Hps1, Khsrp, Mrpl15, Ppard, Clcn6, Aida, Tmem239, Plpp1, Emc6, Srsf5, Cacfd1, Nr3c2, Trpv2, Rbm39,
Chchd6, Tor4a, Cct8, Swt1, Rnf111, Hist1h2ap, Asap3, Thg1l, Rnf14, Tmem127, Ppcs, Fut8, Atp6v1d, Ubc, Azi2, Tmem230, Fcrl1, Slc25a10, Ski, Osgin2, Tacc1, Kin, Gtf2ird2, Traf1, Sptlc1,
Rarg, Mrpl27, Nbas, Dnm1, Nsmce1, Tmie, Spag9, Fhod1, Nmral1, Tmem160, Eya3, Pign, Calcrl, Rgs3, Ccdc124, Btc, Smim14, Rdh5, Arel1, Stambpl1, Bid, Zfp712, Dnajc17, Rrp1, Apoa1,
Casc3, Dab1, Bahd1, Asb15, Pnpla2, Wdr83, Gpr183, Deptor, Tmem101, Cycs, Pou4f1, Hmg20b, Dlgap5, Ogdh, Zrsr2, St6galnac4, Ss18, Wipf2, Mettl28, Arid5b, Mageb3, Prickle4, Ess2, Arhgap35, Hyal3,
Desi2, Sephs1, Gm19426, Eif1ad, Mgat4b, Slpi, Glcci1, Srrm2, Pabir1, Amy1, Mmgt1, Zbtb21, Ascc1, Bub1, Clk3, Rps4x, Gfus, Arl5a, Agt, Paqr4, Phip, Bmpr2, Auh, Nmbr, Arl6ip4,
Rasal2, Daam1, Abraxas2, Tor2a, Pum3, Otud4, Tmem38a, Ldah, Plekho1, Mms22l, Ppp1r37, Cmpk1, Eif3i, Mapk14, Slc36a1, Rad9a, Cdca3, Nup107, Pnn, Vsir, Gba2, Slc35c1, Dolk, Wdr37, Ankrd12,
Tmem191, Cox19, Atp5mf, Afap1l1, Malsu1, Pdcd10, Tnfsf9, Dhx37, Txnrd3, Zfp182, Cs, Map3k1, Bcdin3d, Rnf139, Rheb, Zbtb33, Zfp346, Anp32e, Lmo4, Mlec, Clrn2, Fbrsl1, Ctsc, Dmtn, Top3b,
Epb41l4b, Cmtm8, Pctp, Med9, Vps35l, Fbxo36, Ppef2, Slc25a45, Sntb1, Clstn1, Pacs1, Birc2, Csnk2a2, Slc26a8, Thoc2, Tyw1, Adgrg1, Sesn1, Anapc11, Trim9, Med29, Srpx2, Tigar, Mrpl52, C2cd4a,
Slk, Dnmt1, Ttc16, Cachd1, Wdr62, Copa, Ntmt1, Psmc1, Uhmk1, Washc1, Trim24, Cul7, Kif5c, U2af2, Hoxa2, Cldn23, Pbld2, Adprh, Ogg1, Ebna1bp2, Adprm, Rdh10, Arg1, Ankrd24, Atosa,
Ugt1a2, Ppp1r13l, Pus1, Faap20, Ilk, Rnf213, Cep78, Golga2, Timm21, Hltf, Atp8b1, Eif2s2, Ints2, Mrpl53, Susd6, Nup43, Gstm6, Rhof, Cox7b, Pltp, Sipa1l1, Ccdc6, Neurl3, Il20ra, Grap,
Ctcf, Ropn1l, Topbp1, Vkorc1l1, Usp25, Pde4d, Fli1, Slc38a3, Cdk9, Ubxn7, Tmem259, Tap2, Slc1a4, Arid4a, Aamdc, Vnn3, Tomm5, Gm21738, Zfp655, Zfp523, Afg1l, Loxl3, Kiaa0100, Fam8a1, Aimp1,
Med13l, Bod1, Polr1h, Tmem144, Ccndbp1, Elmo3, Igfals, Gtse1, Ccdc14, Ahdc1, Apba3, Dele1, Tbc1d9b, Rplp1, Enho, Ppp3r1, Cln5, Eml2, Whr1, Mis18bp1, Wdr3, Brix1, Nudt13, Tmem9b, Zfp37,
Rab11fip2, Thoc6, Abhd6, Rapsn, Brd3, Zfr, Dag1, Sdf2, Fbxw4, Pwwp2a, Eif4ebp3, Fbxl21, Nrp2, Inpp5e, Kctd10, Dhrs7, Hhex, Itm2b, Abcg2, Heca, Lcor, Gm14305, Tmem165, Gpr160, Slc8b1,
Mrpl30, Sec24b, Rgs9, Nnt, Dcaf5, Rnaseh2a, Hmox1, Mvb12a, Sec23a, Smlr1, Ankle2, Pdcd6ip, Ypel3, Rfx2, Inhbe, Oscp1, Trip13, Lrrc8c, Cryzl1, Dnai7, Cabyr, Ccna2, Slc7a2, Scmh1, Cpsf1,
Stard4, Slc49a3, Zcchc9, Crat, Obsl1, Snx4, Anks3, Rps6kb2, Acnat2, Ppm1f, Gjb1, Tlr4, Gm10717, Akr1c19, Sec11c, Snapc2, P2ry6, Erh, Spata31e5, Abtb2, Adcy10, Entpd7, Lpcat1, Vhl, Grik2,
Pold4, Pik3cd, Osgin1, St7l, Ubald1, Exog, Asgr2, Rpusd3, Rnf20, Zfp619, Tmem126a, Hnrnpc, Moxd1, Smarcd2, Sash1, Calm2, Nr1h2, Map2k7, Zbtb48, Ushbp1, Trappc2b, Igf2bp2, Ube2z, Abi1, Sp7,
Mcoln1, Epb41l3, Prxl2c, Paics, Fgf23, Ppp1r12c, Galnt10, Sec23b, Foxa2, Sap30bp, Ddrgk1, Wdhd1, Sbspon, Ugt1a6a, Tmem89, Prkra, Ell, Psmd11, Rab1b, Prkrip1, Erich1, Naa12, Hunk, Gypc, Abhd15,
E2f7, Dnajb11, Pard3, N4bp2l2, Ube3b, Pir, Trim41, Plekhm2, Wtap, Nfil3, Pcp4l1, Rundc3a, Magix, Stk11ip, Lap3, Appbp2, Tnfrsf11a, Snu13, Mgme1, Zfp551, Kifc5b, Dna2, Mrpl12, Pamr1, Snx9,
Wwp2, Septin7, Lrrc75a, Mkln1, Mypop, Cdip1, Abr, Rtf2, Spata6, Babam1, Styk1, Ces2g, Cdt1, Meaf6, Plcxd2, Tarbp2, Fbxw27, Uvrag, Cox10, Tlk1, Derpc, Wipf1, Mtnap1, Ablim2, Tnfaip2,
Grifin, Rasa1, Crkl, Tbrg1, Ccl4, Zfp704, Vgll1, Rab3d, Frk, Zfp960, Ndufaf3, Tab2, Rb1, Ubash3b, Aldh3a2, Tmem179, Rufy1, Lysmd1, Insyn1, Pik3r5, Slx4, Hlcs, Kbtbd4, Camk1, Ugp2,
Mutyh, Srgap2, Emp1, Zmym6, Tmem168, Rad51c, Fam20b, Nbr1, Psmg3, Rgs10, Gm17349, Cdyl2, Cox8a, Arhgdia, Wdr6, A630076J17Rik, Rbm19, Chmp4b, Fen1, Sirt4, Add3, Sqstm1, Pdgfa, Ppp1r3f, Cited1,
Zhx3, Atp6v1c1, Tomm70a, Pals1, Pomt1, Akr1d1, Col28a1, Tmem192, Arrdc1, Bcl2l11, Aldh2, Klhl18, Slc26a1, Trim67, Slc25a20, Trmt1, Gmppb, Tmc7, Kctd18, Mfap1a, Dpy19l1, Parp6, Dusp1, Serinc1, Dnajc2,
Ccpg1, Gcnt1, Zfp738, Sec14l1, Gabpb2, Sharpin, Iscu, Tcp11l2, H3c2, Mfap3, Dus1l, Ccdc9, Clpx, Tbc1d7, Dnajc10, Prkar2b, Ran, Mars1, Cr1l, Timcc, Ttk, Ppm1m, Eaf1, Snrpc, Tcf7l2,
Mios, Iyd, Tmem62, Fank1, Coq5, Cltb, Fnip1, Mal, Ddx46, Nptx1, Zfp560, Fam124a, Cdk15, Tmigd3, Ehbp1, Itprid2, Cds1, Zbtb8a, Rassf8, Slc7a6os, Slc47a1, Morf4l2, Tmem198b, Ankrd35, Psen2,
Hpse2, Acot4, Atp6v0a2, Eif3h, Snupn, Gbp2, Tiparp, Srgn, Rcan2, Pde4a, Ubxn11, Irak4, Wdr41, Ppat, Ppp1r12a, Cyp7a1, Nr2f1, Coq7, Spdl1, Pptc7, Ly6c2, Sike1, Epm2aip1, Xpo1, Aup1,
Tars3, Tmem179b, Mlxip, Smarcb1, Aldob, Mettl15, Cyp1b1, Bcor, Rnf157, Dcps, Plekha4, Slc5a5, Srp72, Nptn, Ssh2, Aatf, Abraxas1, Agfg1, Zbtb38, Trdj1, Adam3, Med12, Zfp229, Mrpl40, Sfxn5,
Rhot2, Asph, Nosip, Cactin, Snx7, Pnma8a, Tatdn1, Mindy1, Stoml1, Itgae, Milr1, Aptx, Wdr70, Cd44, Aldoa, Eef1akmt2, Rbm15, Galns, Hnrnpd, Esf1, Senp8, Veph1, Cfl1, Ggh, Ddx19b,
Zfand3, Osbpl7, Dnaaf6, Glud1, Slc16a1, Ftl1, Ccnd1, Mosmo, Mcts1, Dmbx1, Unk, Hnrnpdl, Gm5617, Tppp3, Usp6nl, Gng8, Ccdc85b, Fv1, Gmpr2, M6pr, Eef1a2, Zc3h18, Mrpl58, Serinc4, Tmem63a,
Map2k2, Strada, Slc7a7, Gtf3c4, Mapk8, Stat6, Rps5, Gm10392, Ddc, Zfp688, Diaph2, Parp16, Zfp322a, Sult1b1, Idua, Pbld1, Phf7, Ncoa4, Ccar1, Serf2, Tspan33, Dr1, Upf2, Rrp1b, Zbtb26,
Cd59a, Kdm5b, Ddit4l, Tmem18, Sema6a, Fcgr4, Pcnx3, Ap4s1, Tmem248, Rps10, Aldh7a1, Dzip1l, Sufu, Fbxo32, Snd1, Polr1g, Zbtb32, Sfi1, Ganab, Ahsg, Tbc1d24, Ahcyl1, Zkscan8, Mfn2, Selenoo,
Dnajb1, Xrcc2, Thap7, Huwe1, Nr6a1, Hspb8, Cdk5, Alkbh1, Pspc1, Atg16l1, Gm9922, Nceh1, Plekhg2, Rpl10, Dpp8, Eml4, Ggt5, Dtx3l, Alg13, Mctp1, Mcmbp, Cfap52, B4gat1, Sh3bp2, Scrt2,
Cbll1, Rnaseh2b, Eml6, Zranb3, Sf3b2, Rtn4rl1, Osmr, Hmgn5, Gadd45g, Ptprq, Tsen54, Fkbpl, Skp1, Rlim, Tlk2, Ttc39c, Fkbp3, Arl1, Dlx2, Cnot7, Srsf11, Vgll4, Gpr132, Grpel2, Ift25,
Hexd, Wars1, P2rx6, Bax, Rbak, Trak2, Pts, Abhd2, Foxo1, Map3k19, Lyset, Faf2, Reln, Cd63, Tut1, Npy, Snrpd3, Tufm, Erich2, Fmo3, Srsf1, Rexo5, Kansl1, 4930524J08Rik, Cdk17,
Unc119, N4bp2, Il12rb2, Dexi, Zc3hav1l, Rnft2, Bbip1, Kpna6, Gm10797, Prl7d1, Polr2a, Ca8, Smdt1, Mmgt2, Gys2, Thbs1, Hnrnpa1, Cyp7b1, Birc3, Ankrd37, Gdf9, Capn15, Dhrs7b, Qki, Vwa3b,
Acad10, Pacc1, Tti2, Tmem231, Bms1, Rbmxl1, Snapc4, Atxn10, Zcchc3, Cox16, Elk4, Cbr4, Agpat3, H2-Q4, Sdhb, Sardh, Vps37a, Bag1, Eif2d, Mcrs1, Exoc5, Opcml, Rraga, Oxsm, Exoc3,
Gorasp2, Plpp6, Itgb1, Fcgr3, Lrp12, Ndufaf8, Atp13a3, Akap13, Mbd6, Fam32a, Rasgrp4, Slc20a2, Endov, Fbxw9, Lta4h, Pdss1, Bmp2, Slc35e4, Szt2, Hmmr, Arsg, Sf3a1, Sephs2, Nfu1, Ap5z1,
Cep89, Tecr, Dhx15, St8sia3, Zbed4, Twf1, Mtpap, Gm49342, Prrc2a, Prr11, Tm4sf1, Zfp414, Gdi2, Eif3d, Sox11, Hic1, Sh3pxd2a, Paxbp1, Zfp142, Rab23, Cabin1, Lgr5, Ikbkb, Exosc5, Parp4,
Ciao1, Sned1, Dcaf10, Mamstr, Rps16, Arl4c, Fbxl13, Adck1, Insl6, Pygb, Tfg, Slc16a11, Ndufab1, Ap1b1, Letm2, Ythdf2, Rhot1, Ifit2, Mpv17l, 1700001O22Rik, Mapkbp1, Kmt5b, Pgm2, Trdmt1, Gns,
St8sia6, Trappc2l, Dgkd, Hmga1, Slc7a5, Pacsin2, Masp1, Lypla1, Shroom3, Lrrc45, Rnf41, Rbks, Leap2, Rnpepl1, Zfp316, Pon2, Stau1, Myc, Krtap5-20, Garin1b, Atl1, Rtn3, Cnn2, Msh2, Spin1,
Creg1, Cd33, Hmgcs2, Gldc, Opa1, Pex11g, Dpt, Polg2, Arhgap1, Sugt1, Atp2a2, Atp8a1, Cenpl, Mrps14, Bin2, Trem3, Ccdc122, Spred2, Art3, Acot11, Setd1a, Ndufb5, Adra2c, Tmem201, Vps52,
Gm26938, Dcaf7, Zfand5, Man1b1, Ppp1r18, Phf12, Arhgef19, Adrb2, Banp, Ube2e2, Sec24d, Rell2, Asnsd1, Entpd5, Dpm2, Trim27, Mef2b, Akap11, Klhl36, Zfp408, Odr4, Dvl3, Ctbp1, Ksr1, Efemp2,
Tmem43, Il6st, Tmem219, Hikeshi, Prnp, Borcs7, Rhov, Micall2, Fahd2a, Ctsl, Pcnx4, Nucb1, Entpd8, Dcaf1, Spag4, Adat3, Hint3, Msantd2, Lancl1, Cideb, Odad4, Ints3, Uqcc4, Zfp609, Gpr65,
Pls1, Gtpbp4, Trit1, Meis2, Prr12, Cdk13, Fut10, Ttn, Tnk2, Frg1, Slc10a3, Bmi1, Pkd1, Hsd11b1, Fbxl19, Marchf5, Cd14, Nobox, Zfp532, Dnajc24, F7, Slc22a15, Tbx15, Gipc1, Fmo5,
Cnep1r1, Havcr2

Transcription factor: Nfe2l2 (nuclear factor, erythroid derived 2, like 2)
